Phenotype: decreased cellular aspartate level
Species: Schizosaccharomyces pombe
Database: PomBase single-locus phenotype annotations
Description: A cell phenotype observed in the vegetative growth phase of the life cycle in which the amount of L-aspartate measured in the cell is lower than normal.
Identifier: FYPO:0001613
Synonyms: decreased cellular aspartate level during vegetative growth; decreased cellular L-aspartate level; decreased cellular level aspartate level; decreased level of aspartate in cell; reduced cellular aspartate level; reduced level of aspartate in cell
Parent terms: is a decreased level of substance in cell during vegetative growth
Child terms with annotated genes: decreased vacuolar aspartate level (1)

Genes whose perturbation gives this phenotype (1):
- atg22 (vacuolar amino acid transmembrane transporter Atg22): atg22delta (deletion, Substance quantification) PMID:21307582
